Organism: Homo sapiens
Source: Enrichr library Rummagene signatures
Set type: gene sets mined from supplementary tables of open-access papers
Resource: https://rummagene.com/

Labelled up (26):
- ARRDC3 (arrestin domain containing 3)
- BCL2L11 (BCL2 like 11)
- BIRC3 (baculoviral IAP repeat containing 3)
- BTG1 (BTG anti-proliferation factor 1)
- CCL5 (C-C motif chemokine ligand 5)
- CREBRF (CREB3 regulatory factor)
- DUSP2 (dual specificity phosphatase 2)
- DUSP4 (dual specificity phosphatase 4)
- ERN1 (endoplasmic reticulum to nucleus signaling 1)
- GABARAP (GABA type A receptor-associated protein)
- IDS (iduronate 2-sulfatase)
- ITGA1 (integrin subunit alpha 1)
- JUN (Jun proto-oncogene, AP-1 transcription factor subunit)
- KLRB1 (killer cell lectin like receptor B1)
- MGAT4A (alpha-1,3-mannosyl-glycoprotein 4-beta-N-acetylglucosaminyltransferase A)
- PDCD4 (programmed cell death 4)
- PIK3IP1 (phosphoinositide-3-kinase interacting protein 1)
- PPP1R15A (protein phosphatase 1 regulatory subunit 15A)
- PPP2R5C (protein phosphatase 2 regulatory subunit B'gamma)
- RGS1 (regulator of G protein signaling 1)
- RORA (RAR related orphan receptor A)
- SUPT3H (SPT3 homolog, SAGA and STAGA complex component)
- TNFAIP3 (TNF alpha induced protein 3)
- TSC22D3 (TSC22 domain family member 3)
- YPEL5 (yippee like 5)
- ZFP36 (ZFP36 zinc finger CCCH-type)

Gene set: PMC7455496-aaz7809 Table S2.xlsx-up Genes Upon coculture-TCR8 CD4 TCR CD8 TCR8 CD8
Study: PMC7455496
